Organism: Mus musculus
Source: miEAA, miRPathDB GO Molecular function mature

microRNAs (13):
mmu-miR-412-3p, mmu-miR-129-1-3p, mmu-miR-3110-5p, mmu-miR-1983, mmu-miR-471-3p, mmu-miR-3097-5p, mmu-miR-200a-3p, mmu-miR-3087-3p, mmu-miR-141-3p, mmu-miR-129-2-3p, mmu-miR-3470b, mmu-miR-5125, mmu-miR-1b-3p

microRNA set: organic acid:sodium symporter activity
